Disease: developmental and epileptic encephalopathy, 26
Species: Homo sapiens
Database: GenCC gene-disease validity submissions
Identifier: MONDO:0014477

Genes (1):
- KCNB1 (potassium voltage-gated channel subfamily B member 1): strong (autosomal dominant, Ambry Genetics); strong (autosomal dominant, Labcorp Genetics (formerly Invitae)) PMID:25164438 PMID:25473036; definitive (autosomal dominant, G2P) PMID:25164438; strong (autosomal dominant, PanelApp Australia) PMID:31513310 PMID:31600826
